wing disc pattern formation (GO:0035222)
Drosophila melanogaster, FlyEnrichr library GO Biological Process GeneRIF Predicted zscore

Set type: genes predicted for the term from their co-expression with genes already linked to it

Genes (111):
ttk, tnc, hid, N, wg, wnd, dlp, fw, hh, eyg, kkv, fz, sdk, Ptp10D, mth, pon, psq, kug, ihog, Act5C, Nrg, Egfr, Cad96Ca, vg, zip,
DCP2, Kdm2, Cad99C, Dll, ara, AGO1, CtBP, dally, Inx3, tara, knk, noc, sinu, stan, heph, Nrx-IV, ptc, Fas3, pyd, Psi, numb, PlexB, Src42A, Sema2b, robo2,
hbs, trn, br, fra, gbb, Ser, mthl5, pod1, sas, fng, ci, mirr, Rm62, sd, fj, 18w, ed, sano, ft, PDZ-GEF, ab, jing, pk, brk, bowl,
tkv, crb, drl, Delta, esn, so, ds, Inx2, Gli, grh, fz2, gukh, en, nkd, Dad, ec, Tollo, mew, salm, ogre, shg, EcR, vari, grn, rst,
Toll-7, uif, Wnt5, Cirl, emc, B-H1, klar, pzg, shf, Dlish, rols
